microRNA set: SRSF1
Species: Homo sapiens
Database: miEAA, NPInter mature

microRNAs (45):
hsa-miR-1-3p, hsa-miR-10a-3p, hsa-miR-10b-3p, hsa-miR-128-3p, hsa-miR-132-3p, hsa-miR-136-3p, hsa-miR-139-3p, hsa-miR-149-3p, hsa-miR-153-3p, hsa-miR-186-3p, hsa-miR-190a-5p, hsa-miR-190b-5p, hsa-miR-193b-3p, hsa-miR-199a-3p, hsa-miR-199b-3p, hsa-miR-202-3p, hsa-miR-206, hsa-miR-212-3p, hsa-miR-216a-3p, hsa-miR-27a-3p, hsa-miR-27b-3p, hsa-miR-28-3p, hsa-miR-296-3p, hsa-miR-3139, hsa-miR-330-3p,
hsa-miR-365a-3p, hsa-miR-365b-3p, hsa-miR-3681-3p, hsa-miR-370-3p, hsa-miR-376a-3p, hsa-miR-376b-3p, hsa-miR-377-3p, hsa-miR-382-3p, hsa-miR-409-5p, hsa-miR-421, hsa-miR-425-3p, hsa-miR-483-3p, hsa-miR-486-3p, hsa-miR-489-3p, hsa-miR-582-3p, hsa-miR-613, hsa-miR-7-2-3p, hsa-miR-708-3p, hsa-miR-744-3p, hsa-miR-9-3p
